Organism: Danio rerio
Source: Alliance of Genome Resources disease annotations
Evidence codes: IEA electronic annotation

Associated genes (13):
- bmp4 (bone morphogenetic protein 4): marker via orthology, IEA based on BMP4 (Hsa), Bmp4 (Rno)
- cebpd (CCAAT enhancer binding protein delta): marker via orthology, IEA based on CEBPD (Hsa), Cebpd (Rno)
- egfra (epidermal growth factor receptor a (erythroblastic leukemia viral (v-erb-b) oncogene homolog, avian)): implicated via orthology, IEA based on EGFR (Hsa)
- egfrb (epidermal growth factor receptor b (erythroblastic leukemia viral (v-erb-b) oncogene homolog, avian)): implicated via orthology, IEA based on EGFR (Hsa)
- hpgd (15-hydroxyprostaglandin dehydrogenase): marker via orthology, IEA based on HPGD (Hsa)
- men1 (multiple endocrine neoplasia I): implicated via orthology, IEA based on Men1 (Mmu)
- myca (MYC proto-oncogene, bHLH transcription factor a): marker via orthology, IEA based on Myc (Rno)
- mycb (MYC proto-oncogene, bHLH transcription factor b): marker via orthology, IEA based on Myc (Rno)
- prl (prolactin): marker via orthology, IEA based on PRL (Hsa)
- prl2 (prolactin 2): implicated via orthology, IEA based on Prl (Rno) | marker via orthology, IEA based on PRL (Hsa)
- ptgs2a (prostaglandin-endoperoxide synthase 2a): marker via orthology, IEA based on PTGS2 (Hsa)
- ptgs2b (prostaglandin-endoperoxide synthase 2b): marker via orthology, IEA based on PTGS2 (Hsa)
- zgc:56585 (zgc:56585): marker via orthology, IEA based on HPGD (Hsa)

Disease: prolactinoma
A pituitary adenoma which secretes PROLACTIN, leading to HYPERPROLACTINEMIA. Clinical manifestations include AMENORRHEA; GALACTORRHEA; IMPOTENCE; HEADACHE; visual disturbances; and CEREBROSPINAL FLUID RHINORRHEA.
Identifier: DOID:5394
Synonyms: lactotroph adenoma; lactotroph adenomas; Macroprolactinoma; macroprolactinomas; Microprolactinoma; microprolactinomas
Parent terms: is a functioning pituitary adenoma
